alpha-methylacyl-CoA racemase deficiency
Xenopus tropicalis, Alliance of Genome Resources disease annotations

A peroxisomal disease that is characterized by retinitis pigmentosa resulting in progressive visual failure, learning difficulties, a peripheral neuropathy, and hypogonadism and that has material basis in homozygous mutation in the AMACR gene on chromosome 5p13.2-q11.1.

Identifier: DOID:0060602
Synonyms: AMACRD; AMACR Deficiency
Parent terms: is a lipid metabolism disorder; is a nervous system disease; is a peroxisomal disease
Evidence codes: IEA electronic annotation

Associated genes (1):
- amacr (alpha-methylacyl-CoA racemase): implicated via orthology, IEA based on AMACR (Hsa), Amacr (Mmu)
